negative regulation of cell proliferation (GO:0008285)
Caenorhabditis elegans, WormEnrichr library GO Biological Process AutoRIF Predicted zscore

Set type: genes predicted for the term from their co-expression with genes already linked to it

Genes (200):
acs-13 aka-1 ani-1 ani-2 apr-1 athp-1 B0511.12 bltp-2 brf-1 C01F1.6 C06A1.4 C27C12.3 C27D9.1 C32D5.10 C50B6.3 C50E3.5 C50F2.2 cbd-1 cdc-48.1 ced-3 cgh-1 chs-1 clk-2 cnk-1 cpb-3
cpg-1 crml-1 cyld-1 D1044.6 dab-1 dagl-2 dcap-2 deps-1 dna-2 dnj-5 dock-11 ect-2 efa-6 egg-1 egg-2 egg-3 egg-6 F19B10.5 F20G4.2 F23D12.2 F23H11.2 F25G6.9 F26F2.7 F26G1.1 F31F6.1
F31F6.2 F31F6.3 F33H2.2 F41H10.3 F45F2.10 F54E12.2 F55A12.5 F56C9.10 gex-3 gfat-2 gla-3 gld-3 gld-4 glh-2 glp-1 gls-1 gon-14 gon-4 gsox-1 hcp-1 him-1 hmp-2 hrde-1 hsr-9 icp-1
ifet-1 ima-2 inpp-4B ints-2 isw-1 K09E3.7 K12D12.5 kin-4 klp-19 larp-5 lat-1 lem-3 let-711 lex-1 lin-36 lotr-1 M01B12.4 M106.2 maco-1 marc-3 mask-1 mcm-2 meg-1 meg-2 mel-28
memi-1 memi-2 mes-1 mex-1 mex-5 mex-6 mip-2 mre-11 mrp-4 mrp-7 msh-6 mtm-3 nefr-1 nmy-2 nos-1 nos-3 npp-10 npp-12 npp-14 npp-3 npp-7 npp-9 ntl-2.2 oma-2 oops-1
orc-1 par-3 par-4 parp-1 pgap-1 picc-1 plk-1 pod-1 pold-1 pole-1 pqn-20 pqn-59 ptc-1 ptr-2 puf-10 puf-11 puf-3 puf-5 puf-7 puf-8 pup-2 R06C7.2 R10E4.11 R119.1 rcor-1
rev-3 rict-1 rme-2 rmh-1 rskn-1 sel-5 sep-1 sin-3 smc-4 smc-6 spn-4 sqv-5 srgp-1 sumv-1 sun-1 sup-17 sur-2 T11G6.5 T19B4.5 tbc-2 tbcd-1 tim-1 tlk-1 tmem-131 trcs-2
ttc-17 uba-1 ubr-5 ufd-3 unc-40 unc-71 usip-1 usp28 vab-1 W04A8.6 W06B4.1 wago-1 wdr-5.3 wee-1.3 xnd-1 Y41D4B.4 Y48G1C.8 Y56A3A.16 Y57A10A.31 Y59A8B.21 zif-1 ZK688.5 ztf-20 zyg-11 zyg-9
